Organism: Rattus norvegicus
Source: Gene Ontology annotations
Aspect: biological process
Evidence codes: ISO sequence orthology; ISS sequence or structural similarity

Genes annotated directly (1):
- Terf2ip (TERF2 interacting protein): involved in, ISS; ISO

Further genes annotated to more specific terms (1):
Terf2

GO term: negative regulation of DNA recombination at telomere
Any process that stops, prevents, or reduces the frequency, rate or extent of genetic recombination within the telomere.
Identifier: GO:0048239
Synonyms: down regulation of telomeric recombination at telomere; down-regulation of telomeric recombination at telomere; downregulation of telomeric recombination at telomere; negative regulation of telomeric recombination at telomere; suppression of telomeric recombination at telomere
Parent terms: is a negative regulation of DNA recombination; is a regulation of DNA recombination at telomere
Child terms with annotated genes: negative regulation of telomere maintenance via recombination (1)
